Organism: Mus musculus
Source: Gene Ontology annotations
Aspect: biological process
Evidence codes: IEA electronic annotation; IMP mutant phenotype; ISO sequence orthology

Genes annotated directly (3):
- Itga3 (integrin alpha 3): involved in, IEA; ISO
- Ppp3ca (protein phosphatase 3, catalytic subunit, alpha isoform): involved in, IMP PMID:16735444
- Comt (catechol-O-methyltransferase): acts upstream of or within, IMP PMID:22688335

Further genes annotated to more specific terms (18):
Adgrf4 Adgrf5 Aqp1 Cd34 Edn1 Ednra Jchain Kirrel1 Mcam Myo1e Rhpn1 Rhpn2 Sulf1 Sulf2 Tbc1d8b Tmem63c Umod Xpnpep3

GO term: renal filtration
A renal system process in which fluid circulating through the body is filtered through a barrier system.
Identifier: GO:0097205
Parent terms: is a renal system process
Child terms with annotated genes: glomerular filtration (18)
